lithium ion transmembrane transport
Escherichia coli K-12, Gene Ontology annotations

The directed movement of lithium ions (Li+) across a membrane.

Identifier: GO:0090452
Synonyms: lithium ion uptake
Parent terms: is a lithium ion transport; is a monoatomic cation transmembrane transport
Aspect: biological process
Evidence codes: NAS non-traceable author statement

Genes annotated directly (3):
- ybhS (ABC exporter membrane subunit YbhS): involved in, NAS PMID:32390957
- ybhR (ABC exporter membrane subunit YbhR): involved in, NAS PMID:32390957
- ybhF (ABC exporter ATP binding subunit YbhF): involved in, NAS PMID:32390957

Complexes and other annotated entities (1):
- Sodium/lithium ABC transporter complex: involved in, NAS PMID:32390957
